Transcription factor: AT5G47390 (part 1 of 5)
Species: Arabidopsis thaliana
Database: AGRIS AtRegNet

DAP-seq targets, PMID 27203113 (12000):
2-Cys Prx B, 3BETAHSD/D1, 3BETAHSD/D2, 3xHMG-box1, 4CL5, 5PTASE11, 5PTase12, A/N-InvB, A/N-InvC, A/N-InvD, AAC1, AAE1, AAE11, AAE15, AAE2, AAE5, AAE7, AAK6, AAO2, AAO3, AAP3, AAP4, AAP5, AAP8, AAPT1,
AARE, AAT1, AATP1, ABA1, ABA3, ABA4, ABAP1, ABCA1, ABCA5, ABCA7, ABCB14, ABCB18, ABCB19, ABCB2, ABCB22, ABCB25, ABCB4, ABCB7, ABCB9, ABCC1, ABCC11, ABCC12, ABCC13, ABCC14, ABCC2,
ABCD2, ABCF1, ABCF3, ABCF4, ABCG1, ABCG13, ABCG17, ABCG18, ABCG21, ABCG25, ABCG29, ABCG3, ABCG30, ABCG32, ABCG34, ABCG38, ABCG39, ABCG41, ABCG42, ABCG43, ABCG7, ABCG8, ABCG9, ABCI12, ABCI18,
ABCI21, ABF1, ABF2, ABF3, ABF4, ABIL1, ABIL2, ABIL3, ABIL4, ABO1, ABO3, ABR1, ABS2, ACA.l, ACA10, ACA11, ACA5, ACA7, ACA8, ACA9, ACAT2, ACBP1, ACBP5, ACD1, ACD11,
ACD6, ACDO1, ACHT4, ACHT5, ACI1, ACL, ACL5, ACLA-1, ACLA-2, ACLA-3, ACO1, ACO2, ACO3, ACP4, ACR11, ACR3, ACR4, ACR5, ACR7, ACR8, ACR9, ACS, ACS11, ACS2, ACS5,
ACS6, ACS8, ACS9, ACT12, ACT3, ACT9, ACX1, ACX2, ACX3, ACX4, ACYB-2, ADA2A, ADAP, ADC1, ADF2, ADF3, ADF4, ADF5, ADF9, ADG1, ADK1, ADL6, ADNT1, ADPG1, ADR1,
ADR1-L3, ADS1, ADS2, ADT1, ADT2, ADT4, ADT5, ADT6, AFB2, AFB3, AFB4, AFB5, AFH1, AFH14, AFO, AFP3, AFR, AG, AGD15, AGD2, AGD5, AGD6, AGD9, AGF1, AGF2,
AGK2, AGL12, AGL14, AGL15, AGL17, AGL18, AGL19, AGL20, AGL23, AGL31, AGL33, AGL34, AGL38, AGL41, AGL42, AGL44, AGL46, AGL6, AGL61, AGL62, AGL66, AGL71, AGL72, AGL78, AGL79,
AGL82, AGL86, AGL87, AGL89, AGL90, AGL92, AGL95, AGL99, AGO1, AGO10, AGO2, AGO3, AGO7, AGO9, AGP1, AGP10, AGP14, AGP16, AGP21, AGP24, AGP30, AGP31, AGP4, AGP40, AGP41,
AGP5, AGP9, AGT3, AHL1, AHL19, AHL22, AHP1, AHP2, AHP4, AHP5, AIF1, AIG1, AIG2, AIL6, AIL7, AILP1, AIM1, AIR1, AIR9, AIRP1, AIRP2, AK-HSDH II, AKINBETA1, AKR2B, AL1,
AL2, AL3, AL4, AL6, ALA1, ALA2, ALAAT2, ALATS, ALB1, ALB3, ALD1, ALDH10A9, ALDH11A3, ALDH2B4, ALDH2B7, ALDH3F1, ALDH3H1, ALDH3I1, ALDH6B2, ALE2, ALG10, ALG12, ALIS1, ALMT6, ALN,
ALPHA DOX2, alpha-ADR, ALPHA-SNAP1, ALPHA-SNAP2, ALY3, ALY4, AMI1, AMK2, AMP1, AMSH1, AMT1;2, AMT1;5, AMT2, AMY3, AN, ANAC026, ANAC087, ANK, ANK1, ANNAT3, ANNAT7, ANT, ANT1, ANTR2, AO1,
AOAT2, AOC2, AOP3, AOX1D, AP4.3A, APA1, APC10, APC11, APE2, APG10, APG5, APG7, APG8A, APG8H, APK, APK2A, APK2B, APK4, APL2, APL4, APO1, APO2, APR1, APRL5, APRR2,
APS1, APS4, APT1, APT4, APTX, APX5, APX6, AR781, ARA-2, ARA1, ARA4, ARA6, ARABIDILLO-1, ARABIDILLO-2, ARAC5, ARAD1, ARC6, ARD3, ARF1, ARF11, ARF12, ARF16, ARF17, ARF1A1C, ARF9,
ARFA1D, ARFB1B, ARFB1C, ARFC1, ARFD1B, ARG1, ARGAH1, ARGAH2, ARI4, ARI7, ARI8, ARK2, ARK3, ARL, ARL1, ARL2, ARLA1C, ARO4, ARP2, ARP6, ARPC1A, ARR11, ARR3, ARR4, ARR6,
ARR9, ArRABA1h, ARV1, ARV2, AS2, ASA2, ASB1, ASD1, ASD2, ASE1, ASE2, ASG1, ASG2, ASG3, ASHH3, ASL1, ASML2, ASP2, ASP3, ASP5, AST91, ASY3, AT-HF, AT-HSFA5, AT-HSFA7B,
AT-HSFB2B, AT-IE, AT1G01080, AT1G01115, AT1G01225, AT1G01230, AT1G01240, AT1G01250, AT1G01270, AT1G01320, AT1G01390, AT1G01490, AT1G01500, AT1G01540, AT1G01640, AT1G01670, AT1G01760, AT1G01800, AT1G01890, AT1G02150, AT1G02210, AT1G02228, AT1G02270, AT1G02380, AT1G02420,
AT1G02460, AT1G02540, AT1G02570, AT1G02575, AT1G02620, AT1G02630, AT1G02740, AT1G02770, AT1G02870, AT1G02890, AT1G02952, AT1G02990, AT1G03010, AT1G03070, AT1G03103, AT1G03106, AT1G03210, AT1G03220, AT1G03230, AT1G03280, AT1G03320, AT1G03370, AT1G03390, AT1G03457, AT1G03502,
AT1G03590, AT1G03610, AT1G03620, AT1G03660, AT1G03700, AT1G03710, AT1G03720, AT1G03730, AT1G03743, AT1G03910, AT1G03920, AT1G03935, AT1G04000, AT1G04040, AT1G04090, AT1G04140, AT1G04230, AT1G04280, AT1G04360, AT1G04380, AT1G04390, AT1G04445, AT1G04470, AT1G04480, AT1G04501,
AT1G04555, AT1G04650, AT1G04670, AT1G04684, AT1G04770, AT1G04800, AT1G04830, AT1G04910, AT1G05030, AT1G05060, AT1G05085, AT1G05120, AT1G05136, AT1G05140, AT1G05205, AT1G05291, AT1G05310, AT1G05320, AT1G05380, AT1G05430, AT1G05450, AT1G05550, AT1G05575, AT1G05577, AT1G05615,
AT1G05640, AT1G05660, AT1G05730, AT1G05770, AT1G05805, AT1G05835, AT1G05910, AT1G05950, AT1G05960, AT1G05990, AT1G06020, AT1G06060, AT1G06070, AT1G06148, AT1G06149, AT1G06200, AT1G06210, AT1G06240, AT1G06340, AT1G06360, AT1G06370, AT1G06420, AT1G06440, AT1G06515, AT1G06560,
AT1G06590, AT1G06630, AT1G06645, AT1G06700, AT1G06720, AT1G06890, AT1G06900, AT1G06980, AT1G07040, AT1G07080, AT1G07120, AT1G07135, AT1G07160, AT1G07210, AT1G07220, AT1G07380, AT1G07440, AT1G07520, AT1G07590, AT1G07660, AT1G07690, AT1G07700, AT1G07702, AT1G07750, AT1G07760,
AT1G07860, AT1G07940, AT1G07985, AT1G07990, AT1G08050, AT1G08125, AT1G08170, AT1G08210, AT1G08230, AT1G08360, AT1G08580, AT1G08590, AT1G08592, AT1G08800, AT1G09060, AT1G09130, AT1G09157, AT1G09170, AT1G09195, AT1G09230, AT1G09245, AT1G09250, AT1G09260, AT1G09310, AT1G09410,
AT1G09460, AT1G09500, AT1G09680, AT1G09690, AT1G09710, AT1G09740, AT1G09750, AT1G09890, AT1G09900, AT1G09932, AT1G10000, AT1G10090, AT1G10140, AT1G10150, AT1G10160, AT1G10280, AT1G10310, AT1G10340, AT1G10380, AT1G10385, AT1G10390, AT1G10400, AT1G10410, AT1G10455, AT1G10490,
AT1G10530, AT1G10580, AT1G10585, AT1G10586, AT1G10640, AT1G10657, AT1G10660, AT1G10682, AT1G10717, AT1G10720, AT1G10740, AT1G10770, AT1G10820, AT1G10900, AT1G10980, AT1G11070, AT1G11090, AT1G11125, AT1G11200, AT1G11210, AT1G11230, AT1G11240, AT1G11370, AT1G11410, AT1G11572,
AT1G11630, AT1G11660, AT1G11670, AT1G11684, AT1G11700, AT1G11765, AT1G11860, AT1G11920, AT1G11925, AT1G11930, AT1G11940, AT1G11960, AT1G12030, AT1G12064, AT1G12070, AT1G12080, AT1G12100, AT1G12120, AT1G12160, AT1G12170, AT1G12190, AT1G12250, AT1G12290, AT1G12320, AT1G12330,
AT1G12390, AT1G12423, AT1G12440, AT1G12451, AT1G12470, AT1G12530, AT1G12660, AT1G12730, AT1G12800, AT1G12810, AT1G12830, AT1G12870, AT1G12938, AT1G12990, AT1G13010, AT1G13190, AT1G13195, AT1G13230, AT1G13240, AT1G13340, AT1G13448, AT1G13470, AT1G13485, AT1G13530, AT1G13605,
AT1G13607, AT1G13608, AT1G13630, AT1G13635, AT1G13650, AT1G13680, AT1G13720, AT1G13830, AT1G13880, AT1G13940, AT1G13970, AT1G14048, AT1G14130, AT1G14170, AT1G14205, AT1G14210, AT1G14220, AT1G14230, AT1G14240, AT1G14260, AT1G14270, AT1G14315, AT1G14330, AT1G14340, AT1G14345,
AT1G14450, AT1G14455, AT1G14518, AT1G14580, AT1G14590, AT1G14600, AT1G14640, AT1G14686, AT1G14730, AT1G14780, AT1G14890, AT1G14930, AT1G14940, AT1G14950, AT1G15010, AT1G15015, AT1G15060, AT1G15290, AT1G15320, AT1G15400, AT1G15470, AT1G15490, AT1G15560, AT1G15600, AT1G15610,
AT1G15640, AT1G15650, AT1G15670, AT1G15790, AT1G15800, AT1G15890, AT1G15930, AT1G15940, AT1G16000, AT1G16260, AT1G16310, AT1G16360, AT1G16450, AT1G16520, AT1G16560, AT1G16570, AT1G16680, AT1G16690, AT1G16740, AT1G16790, AT1G16840, AT1G16950, AT1G17030, AT1G17090, AT1G17145,
AT1G17147, AT1G17300, AT1G17345, AT1G17400, AT1G17410, AT1G17490, AT1G17495, AT1G17520, AT1G17545, AT1G17600, AT1G17615, AT1G17620, AT1G17640, AT1G17820, AT1G17830, AT1G17850, AT1G17930, AT1G17960, AT1G17970, AT1G18060, AT1G18070, AT1G18090, AT1G18191, AT1G18240, AT1G18280,
AT1G18290, AT1G18382, AT1G18485, AT1G18540, AT1G18610, AT1G18680, AT1G18700, AT1G18720, AT1G18780, AT1G18810, AT1G18830, AT1G18850, AT1G18900, AT1G18950, AT1G18990, AT1G19000, AT1G19010, AT1G19040, AT1G19060, AT1G19070, AT1G19140, AT1G19160, AT1G19170, AT1G19200, AT1G19230,
AT1G19340, AT1G19390, AT1G19396, AT1G19485, AT1G19620, AT1G19650, AT1G19660, AT1G19720, AT1G19740, AT1G19750, AT1G19835, AT1G19860, AT1G19880, AT1G19960, AT1G19970, AT1G20030, AT1G20040, AT1G20132, AT1G20210, AT1G20220, AT1G20230, AT1G20250, AT1G20300, AT1G20360, AT1G20370,
AT1G20390, AT1G20430, AT1G20490, AT1G20550, AT1G20640, AT1G20680, AT1G20691, AT1G20720, AT1G20735, AT1G20760, AT1G20790, AT1G20795, AT1G20800, AT1G20910, AT1G20920, AT1G20950, AT1G20967, AT1G20970, AT1G21000, AT1G21010, AT1G21020, AT1G21060, AT1G21070, AT1G21080, AT1G21140,
AT1G21150, AT1G21220, AT1G21323, AT1G21330, AT1G21350, AT1G21370, AT1G21395, AT1G21490, AT1G21500, AT1G21520, AT1G21550, AT1G21560, AT1G21580, AT1G21590, AT1G21630, AT1G21651, AT1G21670, AT1G21695, AT1G21722, AT1G21730, AT1G21738, AT1G21740, AT1G21780, AT1G21830, AT1G21835,
AT1G21920, AT1G21960, AT1G22000, AT1G22010, AT1G22040, AT1G22065, AT1G22110, AT1G22120, AT1G22160, AT1G22250, AT1G22290, AT1G22350, AT1G22460, AT1G22480, AT1G22490, AT1G22510, AT1G22550, AT1G22560, AT1G22580, AT1G22630, AT1G22690, AT1G22700, AT1G22720, AT1G22750, AT1G22767,
AT1G22810, AT1G22870, AT1G22885, AT1G23037, AT1G23040, AT1G23050, AT1G23100, AT1G23149, AT1G23150, AT1G23160, AT1G23170, AT1G23200, AT1G23201, AT1G23230, AT1G23240, AT1G23250, AT1G23270, AT1G23330, AT1G23350, AT1G23390, AT1G23520, AT1G23570, AT1G23620, AT1G23650, AT1G23680,
AT1G23690, AT1G23710, AT1G23750, AT1G23880, AT1G23910, AT1G23950, AT1G23960, AT1G24040, AT1G24060, AT1G24068, AT1G24095, AT1G24110, AT1G24130, AT1G24140, AT1G24148, AT1G24159, AT1G24220, AT1G24230, AT1G24250, AT1G24256, AT1G24265, AT1G24267, AT1G24300, AT1G24330, AT1G24440,
AT1G24480, AT1G24510, AT1G24657, AT1G24733, AT1G24938, AT1G24967, AT1G25230, AT1G25240, AT1G25260, AT1G25275, AT1G25300, AT1G25360, AT1G25370, AT1G25460, AT1G25570, AT1G26130, AT1G26170, AT1G26190, AT1G26220, AT1G26320, AT1G26410, AT1G26450, AT1G26500, AT1G26520, AT1G26580,
AT1G26590, AT1G26610, AT1G26620, AT1G26680, AT1G26710, AT1G26720, AT1G26740, AT1G26762, AT1G26771, AT1G26773, AT1G26796, AT1G26800, AT1G26815, AT1G26916, AT1G26930, AT1G26940, AT1G26950, AT1G26990, AT1G27000, AT1G27020, AT1G27040, AT1G27050, AT1G27070, AT1G27100, AT1G27110,
AT1G27170, AT1G27180, AT1G27213, AT1G27260, AT1G27270, AT1G27285, AT1G27290, AT1G27300, AT1G27410, AT1G27420, AT1G27570, AT1G27580, AT1G27610, AT1G27670, AT1G27752, AT1G27930, AT1G27990, AT1G28007, AT1G28040, AT1G28070, AT1G28080, AT1G28090, AT1G28100, AT1G28120, AT1G28180,
AT1G28250, AT1G28260, AT1G28304, AT1G28307, AT1G28323, AT1G28327, AT1G28350, AT1G28400, AT1G28510, AT1G28540, AT1G28630, AT1G28750, AT1G28815, AT1G28990, AT1G29000, AT1G29010, AT1G29020, AT1G29030, AT1G29041, AT1G29060, AT1G29070, AT1G29080, AT1G29090, AT1G29100, AT1G29120,
AT1G29160, AT1G29220, AT1G29240, AT1G29250, AT1G29270, AT1G29310, AT1G29475, AT1G29480, AT1G29570, AT1G29640, AT1G29650, AT1G29660, AT1G29715, AT1G29730, AT1G29770, AT1G29790, AT1G29950, AT1G29965, AT1G30016, AT1G30050, AT1G30090, AT1G30130, AT1G30150, AT1G30200, AT1G30240,
AT1G30280, AT1G30282, AT1G30320, AT1G30340, AT1G30350, AT1G30390, AT1G30473, AT1G30475, AT1G30540, AT1G30580, AT1G30630, AT1G30660, AT1G30670, AT1G30690, AT1G30700, AT1G30710, AT1G30720, AT1G30730, AT1G30740, AT1G30757, AT1G30780, AT1G30795, AT1G30814, AT1G30820, AT1G30830,
AT1G30845, AT1G30880, AT1G30925, AT1G30945, AT1G31030, AT1G31072, AT1G31093, AT1G31110, AT1G31166, AT1G31210, AT1G31240, AT1G31245, AT1G31270, AT1G31300, AT1G31310, AT1G31335, AT1G31380, AT1G31490, AT1G31520, AT1G31530, AT1G31540, AT1G31550, AT1G31620, AT1G31660, AT1G31710,
AT1G31760, AT1G31780, AT1G31840, AT1G31850, AT1G31900, AT1G31910, AT1G31990, AT1G32030, AT1G32040, AT1G32090, AT1G32160, AT1G32172, AT1G32190, AT1G32225, AT1G32250, AT1G32280, AT1G32360, AT1G32375, AT1G32385, AT1G32460, AT1G32580, AT1G32585, AT1G32610, AT1G32660, AT1G32670,
AT1G32700, AT1G32710, AT1G32740, AT1G32760, AT1G32880, AT1G32970, AT1G32975, AT1G33055, AT1G33080, AT1G33090, AT1G33100, AT1G33102, AT1G33120, AT1G33130, AT1G33160, AT1G33190, AT1G33200, AT1G33250, AT1G33290, AT1G33300, AT1G33360, AT1G33370, AT1G33420, AT1G33440, AT1G33475,
AT1G33600, AT1G33607, AT1G33660, AT1G33700, AT1G33750, AT1G33760, AT1G33770, AT1G33780, AT1G33785, AT1G33790, AT1G33813, AT1G33817, AT1G33850, AT1G33855, AT1G33870, AT1G33950, AT1G33970, AT1G34010, AT1G34040, AT1G34047, AT1G34070, AT1G34080, AT1G34090, AT1G34150, AT1G34160,
AT1G34200, AT1G34220, AT1G34240, AT1G34300, AT1G34320, AT1G34340, AT1G34380, AT1G34400, AT1G34500, AT1G34510, AT1G34545, AT1G34560, AT1G34570, AT1G34575, AT1G34590, AT1G34630, AT1G34640, AT1G35050, AT1G35080, AT1G35110, AT1G35146, AT1G35150, AT1G35170, AT1G35180, AT1G35181,
AT1G35190, AT1G35210, AT1G35220, AT1G35242, AT1G35330, AT1G35350, AT1G35365, AT1G35410, AT1G35430, AT1G35435, AT1G35461, AT1G35465, AT1G35480, AT1G35510, AT1G35513, AT1G35535, AT1G35537, AT1G35570, AT1G35590, AT1G35610, AT1G35612, AT1G35614, AT1G35617, AT1G35625, AT1G35630,
AT1G35663, AT1G35710, AT1G35735, AT1G35740, AT1G35745, AT1G35760, AT1G35770, AT1G35780, AT1G35790, AT1G35820, AT1G35830, AT1G35870, AT1G35880, AT1G35900, AT1G35940, AT1G35960, AT1G35980, AT1G35990, AT1G35995, AT1G36010, AT1G36020, AT1G36030, AT1G36060, AT1G36070, AT1G36095,
AT1G36100, AT1G36110, AT1G36140, AT1G36150, AT1G36185, AT1G36210, AT1G36220, AT1G36225, AT1G36250, AT1G36272, AT1G36280, AT1G36290, AT1G36300, AT1G36305, AT1G36350, AT1G36360, AT1G36406, AT1G36440, AT1G36450, AT1G36485, AT1G36490, AT1G36510, AT1G36520, AT1G36570, AT1G36580,
AT1G36620, AT1G36622, AT1G36630, AT1G36650, AT1G36675, AT1G36690, AT1G36700, AT1G36730, AT1G36732, AT1G36790, AT1G36880, AT1G36920, AT1G36922, AT1G36925, AT1G36927, AT1G36936, AT1G36942, AT1G36950, AT1G36970, AT1G36980, AT1G36992, AT1G37010, AT1G37020, AT1G37030, AT1G37035,
AT1G37037, AT1G37038, AT1G37045, AT1G37050, AT1G37057, AT1G37070, AT1G37090, AT1G37100, AT1G37120, AT1G37162, AT1G37180, AT1G37405, AT1G38065, AT1G38140, AT1G38185, AT1G38430, AT1G39511, AT1G40083, AT1G40085, AT1G40091, AT1G40099, AT1G40390, AT1G40470, AT1G41720, AT1G41750,
AT1G41770, AT1G41775, AT1G41835, AT1G41840, AT1G41850, AT1G41855, AT1G41860, AT1G41920, AT1G41930, AT1G42003, AT1G42050, AT1G42170, AT1G42300, AT1G42310, AT1G42350, AT1G42380, AT1G42410, AT1G42430, AT1G42440, AT1G42450, AT1G42460, AT1G42470, AT1G42480, AT1G42500, AT1G42530,
AT1G42580, AT1G42590, AT1G42602, AT1G42610, AT1G42635, AT1G42650, AT1G42698, AT1G42700, AT1G42740, AT1G42852, AT1G42960, AT1G42980, AT1G43020, AT1G43030, AT1G43040, AT1G43070, AT1G43150, AT1G43195, AT1G43270, AT1G43280, AT1G43310, AT1G43320, AT1G43330, AT1G43387, AT1G43415,
AT1G43502, AT1G43575, AT1G43590, AT1G43600, AT1G43630, AT1G43660, AT1G43665, AT1G43667, AT1G43690, AT1G43730, AT1G43760, AT1G43765, AT1G43766, AT1G43777, AT1G43781, AT1G43810, AT1G43820, AT1G43835, AT1G43845, AT1G43883, AT1G43886, AT1G43940, AT1G43980, AT1G43997, AT1G44020,
AT1G44045, AT1G44075, AT1G44080, AT1G44180, AT1G44191, AT1G44478, AT1G44510, AT1G44641, AT1G44760, AT1G44810, AT1G44830, AT1G44835, AT1G44840, AT1G44890, AT1G44940, AT1G44960, AT1G45000, AT1G45010, AT1G45015, AT1G45030, AT1G45100, AT1G45140, AT1G45163, AT1G45207, AT1G45230,
AT1G45234, AT1G45545, AT1G46120, AT1G46192, AT1G46336, AT1G46696, AT1G47265, AT1G47280, AT1G47300, AT1G47320, AT1G47360, AT1G47380, AT1G47389, AT1G47390, AT1G47395, AT1G47405, AT1G47410, AT1G47450, AT1G47465, AT1G47470, AT1G47495, AT1G47520, AT1G47530, AT1G47570, AT1G47606,
AT1G47650, AT1G47680, AT1G47740, AT1G47765, AT1G47830, AT1G47860, AT1G47910, AT1G47930, AT1G47940, AT1G47946, AT1G47950, AT1G47980, AT1G48010, AT1G48090, AT1G48095, AT1G48170, AT1G48210, AT1G48230, AT1G48280, AT1G48290, AT1G48330, AT1G48460, AT1G48490, AT1G48510, AT1G48540,
AT1G48550, AT1G48570, AT1G48598, AT1G48610, AT1G48730, AT1G48745, AT1G48750, AT1G48780, AT1G48810, AT1G48820, AT1G48950, AT1G48970, AT1G48990, AT1G49000, AT1G49010, AT1G49032, AT1G49100, AT1G49170, AT1G49180, AT1G49200, AT1G49210, AT1G49220, AT1G49260, AT1G49310, AT1G49370,
AT1G49450, AT1G49460, AT1G49475, AT1G49500, AT1G49650, AT1G49730, AT1G49740, AT1G49800, AT1G49900, AT1G49920, AT1G49940, AT1G49980, AT1G50020, AT1G50040, AT1G50050, AT1G50160, AT1G50190, AT1G50350, AT1G50380, AT1G50400, AT1G50410, AT1G50470, AT1G50580, AT1G50590, AT1G50630,
AT1G50650, AT1G50659, AT1G50660, AT1G50730, AT1G50732, AT1G50740, AT1G50870, AT1G50930, AT1G50950, AT1G50954, AT1G50970, AT1G51090, AT1G51120, AT1G51130, AT1G51172, AT1G51175, AT1G51200, AT1G51230, AT1G51250, AT1G51320, AT1G51330, AT1G51355, AT1G51400, AT1G51430, AT1G51480,
AT1G51540, AT1G51790, AT1G51802, AT1G51805, AT1G51810, AT1G51820, AT1G51840, AT1G51900, AT1G51910, AT1G51970, AT1G52000, AT1G52050, AT1G52060, AT1G52070, AT1G52090, AT1G52100, AT1G52120, AT1G52130, AT1G52140, AT1G52155, AT1G52190, AT1G52191, AT1G52210, AT1G52220, AT1G52342,
AT1G52420, AT1G52560, AT1G52565, AT1G52600, AT1G52610, AT1G52620, AT1G52696, AT1G52700, AT1G52710, AT1G52720, AT1G52730, AT1G52780, AT1G52810, AT1G52820, AT1G52855, AT1G52860, AT1G52905, AT1G52950, AT1G52990, AT1G53010, AT1G53025, AT1G53100, AT1G53163, AT1G53180, AT1G53190,
AT1G53210, AT1G53220, AT1G53250, AT1G53285, AT1G53340, AT1G53400, AT1G53410, AT1G53420, AT1G53430, AT1G53440, AT1G53543, AT1G53550, AT1G53600, AT1G53610, AT1G53633, AT1G53640, AT1G53660, AT1G53760, AT1G53780, AT1G53800, AT1G53860, AT1G53980, AT1G54035, AT1G54217, AT1G54220,
AT1G54240, AT1G54260, AT1G54355, AT1G54380, AT1G54410, AT1G54430, AT1G54440, AT1G54450, AT1G54460, AT1G54500, AT1G54550, AT1G54680, AT1G54750, AT1G54775, AT1G54790, AT1G54820, AT1G54840, AT1G54860, AT1G54905, AT1G54920, AT1G54950, AT1G54955, AT1G55030, AT1G55160, AT1G55175,
AT1G55207, AT1G55260, AT1G55360, AT1G55365, AT1G55470, AT1G55550, AT1G55590, AT1G55604, AT1G55625, AT1G55650, AT1G55660, AT1G55680, AT1G55880, AT1G55928, AT1G55960, AT1G55980, AT1G56020, AT1G56050, AT1G56100, AT1G56150, AT1G56210, AT1G56220, AT1G56230, AT1G56270, AT1G56300,
AT1G56390, AT1G56418, AT1G56423, AT1G56470, AT1G56480, AT1G56500, AT1G56530, AT1G56612, AT1G56620, AT1G56675, AT1G56690, AT1G56710, AT1G57550, AT1G57600, AT1G57670, AT1G57710, AT1G57720, AT1G57760, AT1G57775, AT1G57780, AT1G57840, AT1G57850, AT1G58010, AT1G58025, AT1G58055,
AT1G58110, AT1G58120, AT1G58122, AT1G58230, AT1G58245, AT1G58248, AT1G58265, AT1G58310, AT1G58320, AT1G58390, AT1G58410, AT1G58590, AT1G58602, AT1G58643, AT1G59535, AT1G59725, AT1G59740, AT1G59800, AT1G59835, AT1G59860, AT1G59880, AT1G59920, AT1G59950, AT1G60000, AT1G60010,
AT1G60060, AT1G60075, AT1G60150, AT1G60310, AT1G60400, AT1G60410, AT1G60480, AT1G60590, AT1G60670, AT1G60700, AT1G60750, AT1G60900, AT1G60913, AT1G61060, AT1G61080, AT1G61090, AT1G61160, AT1G61165, AT1G61240, AT1G61255, AT1G61260, AT1G61270, AT1G61300, AT1G61320, AT1G61350,
AT1G61420, AT1G61470, AT1G61540, AT1G61542, AT1G61575, AT1G61590, AT1G61650, AT1G61660, AT1G61667, AT1G61688, AT1G61700, AT1G61710, AT1G61750, AT1G61760, AT1G61795, AT1G61840, AT1G61850, AT1G61890, AT1G61900, AT1G61920, AT1G61930, AT1G61970, AT1G61980, AT1G62010, AT1G62020,
AT1G62030, AT1G62095, AT1G62220, AT1G62230, AT1G62290, AT1G62301, AT1G62310, AT1G62320, AT1G62370, AT1G62410, AT1G62422, AT1G62480, AT1G62510, AT1G62520, AT1G62530, AT1G62650, AT1G62660, AT1G62766, AT1G62770, AT1G62780, AT1G62840, AT1G62860, AT1G62870, AT1G62880, AT1G63010,
AT1G63040, AT1G63060, AT1G63105, AT1G63140, AT1G63206, AT1G63210, AT1G63295, AT1G63300, AT1G63340, AT1G63420, AT1G63430, AT1G63480, AT1G63530, AT1G63540, AT1G63550, AT1G63560, AT1G63570, AT1G63580, AT1G63590, AT1G63600, AT1G63610, AT1G63640, AT1G63660, AT1G63720, AT1G63730,
AT1G63740, AT1G63770, AT1G63790, AT1G63810, AT1G63820, AT1G63830, AT1G63850, AT1G63855, AT1G63860, AT1G63880, AT1G64035, AT1G64065, AT1G64100, AT1G64107, AT1G64190, AT1G64250, AT1G64260, AT1G64290, AT1G64320, AT1G64330, AT1G64355, AT1G64380, AT1G64385, AT1G64405, AT1G64490,
AT1G64500, AT1G64530, AT1G64561, AT1G64563, AT1G64580, AT1G64600, AT1G64610, AT1G64625, AT1G64628, AT1G64650, AT1G64840, AT1G64870, AT1G64880, AT1G65010, AT1G65120, AT1G65130, AT1G65170, AT1G65200, AT1G65210, AT1G65220, AT1G65230, AT1G65270, AT1G65342, AT1G65481, AT1G65483,
AT1G65485, AT1G65486, AT1G65490, AT1G65510, AT1G65690, AT1G65720, AT1G65760, AT1G65820, AT1G65845, AT1G65875, AT1G65900, AT1G65920, AT1G65985, AT1G66000, AT1G66060, AT1G66110, AT1G66173, AT1G66210, AT1G66220, AT1G66235, AT1G66245, AT1G66290, AT1G66300, AT1G66310, AT1G66320,
AT1G66345, AT1G66360, AT1G66440, AT1G66450, AT1G66460, AT1G66475, AT1G66540, AT1G66650, AT1G66710, AT1G66720, AT1G66760, AT1G66790, AT1G66810, AT1G66890, AT1G66900, AT1G66940, AT1G67000, AT1G67050, AT1G67060, AT1G67105, AT1G67120, AT1G67180, AT1G67240, AT1G67250, AT1G67270,
AT1G67300, AT1G67310, AT1G67328, AT1G67340, AT1G67420, AT1G67430, AT1G67480, AT1G67510, AT1G67580, AT1G67590, AT1G67690, AT1G67700, AT1G67750, AT1G67785, AT1G67792, AT1G67800, AT1G67820, AT1G67865, AT1G67900, AT1G67910, AT1G67920, AT1G67930, AT1G68110, AT1G68140, AT1G68160,
AT1G68250, AT1G68280, AT1G68330, AT1G68340, AT1G68350, AT1G68360, AT1G68400, AT1G68470, AT1G68490, AT1G68500, AT1G68526, AT1G68568, AT1G68570, AT1G68580, AT1G68600, AT1G68710, AT1G68810, AT1G68845, AT1G68935, AT1G69030, AT1G69060, AT1G69070, AT1G69090, AT1G69100, AT1G69110,
AT1G69140, AT1G69150, AT1G69160, AT1G69350, AT1G69360, AT1G69480, AT1G69485, AT1G69510, AT1G69526, AT1G69610, AT1G69630, AT1G69650, AT1G69680, AT1G69790, AT1G69818, AT1G69825, AT1G69828, AT1G69860, AT1G69890, AT1G69910, AT1G69950, AT1G69980, AT1G69981, AT1G70000, AT1G70030,
AT1G70040, AT1G70100, AT1G70110, AT1G70130, AT1G70160, AT1G70180, AT1G70190, AT1G70200, AT1G70270, AT1G70360, AT1G70400, AT1G70420, AT1G70430, AT1G70505, AT1G70518, AT1G70550, AT1G70590, AT1G70630, AT1G70640, AT1G70680, AT1G70720, AT1G70770, AT1G70780, AT1G70782, AT1G70790,
AT1G70820, AT1G70860, AT1G70885, AT1G70900, AT1G70960, AT1G70990, AT1G71000, AT1G71020, AT1G71080, AT1G71200, AT1G71250, AT1G71360, AT1G71410, AT1G71680, AT1G71695, AT1G71710, AT1G71840, AT1G71866, AT1G71870, AT1G71900, AT1G71950, AT1G71970, AT1G71980, AT1G72010, AT1G72060,
AT1G72070, AT1G72080, AT1G72160, AT1G72180, AT1G72200, AT1G72210, AT1G72220, AT1G72390, AT1G72410, AT1G72430, AT1G72490, AT1G72640, AT1G72760, AT1G72820, AT1G72890, AT1G73040, AT1G73110, AT1G73200, AT1G73210, AT1G73390, AT1G73480, AT1G73610, AT1G73655, AT1G73710, AT1G73750,
AT1G73810, AT1G73875, AT1G73920, AT1G74055, AT1G74070, AT1G74140, AT1G74250, AT1G74320, AT1G74370, AT1G74470, AT1G74490, AT1G74510, AT1G74545, AT1G74680, AT1G74830, AT1G74840, AT1G75140, AT1G75180, AT1G75190, AT1G75210, AT1G75230, AT1G75260, AT1G75280, AT1G75360, AT1G75370,
AT1G75400, AT1G75460, AT1G75480, AT1G75490, AT1G75510, AT1G75530, AT1G75550, AT1G75580, AT1G75590, AT1G75600, AT1G75650, AT1G75710, AT1G75760, AT1G75810, AT1G75900, AT1G75960, AT1G75970, AT1G76110, AT1G76140, AT1G76170, AT1G76185, AT1G76210, AT1G76220, AT1G76230, AT1G76250,
AT1G76280, AT1G76380, AT1G76400, AT1G76405, AT1G76580, AT1G76590, AT1G76600, AT1G76610, AT1G76620, AT1G76640, AT1G76720, AT1G76728, AT1G76740, AT1G76770, AT1G76800, AT1G76820, AT1G76870, AT1G76880, AT1G76910, AT1G76920, AT1G76940, AT1G76980, AT1G77040, AT1G77060, AT1G77093,
AT1G77100, AT1G77145, AT1G77200, AT1G77220, AT1G77230, AT1G77260, AT1G77330, AT1G77460, AT1G77525, AT1G77640, AT1G77655, AT1G77660, AT1G77700, AT1G77730, AT1G77750, AT1G77770, AT1G77800, AT1G77885, AT1G77890, AT1G77910, AT1G77932, AT1G77960, AT1G77992, AT1G78010, AT1G78030,
AT1G78060, AT1G78095, AT1G78140, AT1G78170, AT1G78180, AT1G78250, AT1G78265, AT1G78310, AT1G78400, AT1G78450, AT1G78460, AT1G78476, AT1G78530, At1g78690p, AT1G78720, AT1G78740, AT1G78750, AT1G78760, AT1G78820, AT1G78830, AT1G78850, AT1G78860, AT1G78890, AT1G78910, AT1G78930
